CCR4-NOT core complex (GO:0030015)
Mus musculus, miEAA, GO Annotations indirect mature

microRNAs (3):
- mmu-miR-7b-5p
- mmu-miR-19b-3p
- mmu-miR-15a-5p
